GO term: aerobic respiration
Species: Xenopus tropicalis
Database: Gene Ontology annotations
Description: The enzymatic release of energy from inorganic and organic compounds (especially carbohydrates and fats) which requires oxygen as the terminal electron acceptor.
Identifier: GO:0009060
Parent terms: is a cellular respiration
Child terms with annotated genes: pyruvate decarboxylation to acetyl-CoA (4); glycolytic process (24); tricarboxylic acid cycle (22); oxidative phosphorylation (58); aerobic electron transport chain (46)
Aspect: biological process
Evidence codes: IBA biological aspect of ancestor; IEA electronic annotation; ISS sequence or structural similarity

Genes annotated directly (3):
- bloc1s1 (biogenesis of lysosomal organelles complex 1 subunit 1): acts upstream of or within, ISS
- mtfr1 (mitochondrial fission regulator 1): acts upstream of or within, IEA | involved in, IBA
- mtfr2 (mitochondrial fission regulator 2): acts upstream of or within, IEA | involved in, IBA

Genes annotated directly: acts upstream of or within, IEA (4):
- dlat (dihydrolipoamide S-acetyltransferase)
- mt-co1 (mitochondrially encoded cytochrome c oxidase I)
- pdhx (pyruvate dehydrogenase complex component X)
- uqcr10 (ubiquinol-cytochrome c reductase, complex III subunit X)

Genes annotated directly: involved in, IBA (6):
- ndufs7 (NADH:ubiquinone oxidoreductase core subunit S7)
- mt-nd4
- COX1 (cytochrome c oxidase subunit I)
- mtfr1l (mitochondrial fission regulator 1-like)
- mt-nd1
- sdhb (succinate dehydrogenase complex subunit B, iron sulfur (Ip))

Further genes annotated to more specific terms (98):
- aco2 (aconitase 2)
- aldoa (aldolase, fructose-bisphosphate A)
- aldob (aldolase, fructose-bisphosphate B)
- aldoc (aldolase, fructose-bisphosphate C)
- atp5f1b (ATP synthase F1 subunit beta)
- atp5me (ATP synthase membrane subunit e)
- atp5mf (ATP synthase membrane subunit f)
- atp5po (ATP synthase peripheral stalk subunit OSCP)
- bpgm (bisphosphoglycerate mutase)
- cox4i1 (cytochrome c oxidase subunit IV isoform 1)
- cox4i2 (cytochrome c oxidase subunit 4I2)
- cox5a (cytochrome c oxidase subunit Va)
- cox5b (cytochrome c oxidase subunit Vb, gene 1)
- cox5b.2 (cytochrome c oxidase subunit Vb, gene 2)
- cox6a1 (cytochrome c oxidase subunit 6A1)
- cox6a2 (cytochrome c oxidase subunit VIa polypeptide 2)
- cox6c (cytochrome c oxidase subunit VIc)
- cox6cl (cytochrome c oxidase subunit 6C like)
- cox7a1 (cytochrome c oxidase subunit 7A1)
- cox7a2 (cytochrome c oxidase subunit 7A2)
- cox7a2l (cytochrome c oxidase subunit VIIa polypeptide 2 like)
- cox7b (cytochrome c oxidase subunit VIIb)
- cox7c (cytochrome c oxidase subunit VIIc)
- cs (citrate synthase)
- cyc1 (cytochrome c-1)
- cycs (cytochrome c, somatic)
- dlst (dihydrolipoamide S-succinyltransferase (E2 component of 2-oxo-glutarate complex))
- eno1 (enolase 1)
- eno3 (enolase 3 (beta, muscle))
- eno4 (enolase 4)
- fh (fumarate hydratase)
- gapdh (glyceraldehyde-3-phosphate dehydrogenase)
- gck (glucokinase (hexokinase 4))
- gpi (glucose-6-phosphate isomerase)
- hk1 (hexokinase 1)
- hk3 (hexokinase 3)
- hkdc1 (hexokinase domain containing 1)
- hkdc1l (hexokinase domain containing 1 like)
- idh1 (isocitrate dehydrogenase 1 (NADP+))
- idh2 (isocitrate dehydrogenase 2 (NADP+), mitochondrial)
- idh3a (isocitrate dehydrogenase (NAD(+)) 3 alpha)
- idh3b (isocitrate dehydrogenase (NAD(+)) 3 beta)
- idh3g (isocitrate dehydrogenase (NAD(+)) 3 gamma)
- LOC100127750 (cytochrome c oxidase subunit 4 isoform 1, mitochondrial)
- LOC100492955 (hexokinase-2)
- LOC100493823
- mdh1 (malate dehydrogenase 1)
- mdh1b (malate dehydrogenase 1B)
- mdh2 (malate dehydrogenase 2)
- me1 (malic enzyme 1, NADP(+)-dependent, cytosolic)
- mt-co2
- mt-co3
- mt-cyb
- mt-nd2
- mt-nd4l
- mt-nd5
- mtnap1 (mitochondrial nuclei associated protein 1)
- ndufa10 (NADH:ubiquinone oxidoreductase subunit A10)
- ndufa11 (NADH:ubiquinone oxidoreductase subunit A11)
- ndufa7 (NADH:ubiquinone oxidoreductase subunit A7)
- ndufa8 (NADH:ubiquinone oxidoreductase subunit A8)
- ndufaf1 (NADH:ubiquinone oxidoreductase complex assembly factor 1)
- ndufb6 (NADH:ubiquinone oxidoreductase subunit B6)
- ndufb8 (NADH:ubiquinone oxidoreductase subunit B8)
- ndufb9 (NADH:ubiquinone oxidoreductase subunit B9)
- ndufc2 (NADH:ubiquinone oxidoreductase subunit C2)
- ndufs1 (NADH:ubiquinone oxidoreductase core subunit S1)
- ndufs2 (NADH:ubiquinone oxidoreductase core subunit S2)
- ndufs6 (NADH:ubiquinone oxidoreductase subunit S6)
- ndufs8 (NADH:ubiquinone oxidoreductase core subunit S8)
- ndufv1 (NADH:ubiquinone oxidoreductase core subunit V1)
- ndufv2 (NADH:ubiquinone oxidoreductase core subunit V2)
- ndufv3 (NADH:ubiquinone oxidoreductase subunit V3)
- ogdh (oxoglutarate dehydrogenase)
- ogdhl (oxoglutarate dehydrogenase like)
- pdha1 (pyruvate dehydrogenase E1 alpha 1 subunit)
- pdhb (pyruvate dehydrogenase E1 beta subunit)
- pfkm (phosphofructokinase, muscle)
- pfkp (phosphofructokinase, platelet)
- pgam1 (phosphoglycerate mutase 1)
- pgam2 (phosphoglycerate mutase 2)
- pgk1 (phosphoglycerate kinase 1)
- pklr (pyruvate kinase L/R)
- pkm (pyruvate kinase M1/2)
- sdha (succinate dehydrogenase complex subunit A, flavoprotein (Fp))
- sdhaf2 (succinate dehydrogenase complex assembly factor 2)
- sdhc (succinate dehydrogenase complex subunit C)
- sdhd (succinate dehydrogenase complex subunit D, integral membrane protein)
- sucla2 (succinate-CoA ligase, ADP-forming, beta subunit)
- suclg1 (succinate-CoA ligase, alpha subunit)
- suclg2 (succinate-CoA ligase, GDP-forming, beta subunit)
- tpi1 (triosephosphate isomerase 1)
- uqcr11 (ubiquinol-cytochrome c reductase, complex III subunit XI)
- uqcrb (ubiquinol-cytochrome c reductase binding protein)
- uqcrfs1 (ubiquinol-cytochrome c reductase, Rieske iron-sulfur polypeptide 1)
- uqcrh (ubiquinol-cytochrome c reductase hinge protein)
- uqcrq (ubiquinol-cytochrome c reductase complex III subunit VII)
- XB5730115 (uncharacterized XB5730115)
